# hair cell posterior macula

Organism: Danio rerio
Source: Alliance of Genome Resources curated wild-type expression
Aspect: zebrafish anatomy

Specialized neuronal receptor cells of the posterior macula. (Also see Anatomical Atlas entry for hair cells by T. Whitfield.)

Genes expressed here (9):
- myo7aa (myosin VIIAa): (Pharyngula:Prim-15, RNA in situ) PMID:28751305; (Pharyngula:Prim-5, RNA in situ) PMID:28751305
- dre-mir-182 (microRNA 182): (Pharyngula:Prim-5, RNA in situ) PMID:20203184
- lhfpl5a (LHFPL tetraspan subfamily member 5a): (Larval:Day 5, RNA in situ) PMID:32009898
- cd74a (CD74 molecule, major histocompatibility complex, class II invariant chain a): (Hatching:Long-pec, RNA in situ) PMID:22210003
- ntrk2b (neurotrophic tyrosine kinase, receptor, type 2b): (Adult, immunohistochemistry) PMID:32806650
- tectb (tectorin beta): (Larval:Protruding-mouth, RNA in situ) PMID:21829695
- clrn1 (clarin 1): (Larval:Protruding-mouth, immunohistochemistry) PMID:25365995; (Pharyngula:Prim-5, immunohistochemistry) PMID:25365995; 2 more
- tmc2a (transmembrane channel-like 2a): (Pharyngula:Prim-5, RNA in situ) PMID:25114259
- atp2b1a (ATPase plasma membrane Ca2+ transporting 1a): (Hatching:Long-pec, RNA in situ) PMID:21084119; (Larval:Day 5, RNA in situ)

Identifier: ZFA:0000281
Synonyms: sensory hair cells posterior macula
Parent terms: is a hair cell; part of posterior macula
